Organism: Homo sapiens
Source: Enrichr library Rummagene signatures
Set type: gene sets mined from supplementary tables of open-access papers
Resource: https://rummagene.com/

Labelled up (38):
GNA15, GNPTG, GPR143, GPR82, GRIN2C, HHEX, HNMT, HPS6, IGFN1, IL23R, INPP5J, ITPKA, IZUMO1, KATNAL2, KCNK7, KCNMB4, KIF13A, KIF26B, KIF5C, KRT39, LRRC63, LY6G6C, MDGA1, MED11, MEP1B,
MICOS10-NBL1, MORN3, MSRB2, MTARC1, MYL9, NAF1, NBL1, NDUFS5, NEB, NECTIN4, NIPSNAP3A, NIPSNAP3B, NPW

Gene list: PMC8863667-Table 1.docx-0-GSE13522 CTRL VS T CRUZI Y STRAIN INF SKIN 129 MOUSE UP 1
Study: PMC8863667, GSE13522
